# lethal congenital contracture syndrome 3

Organism: Homo sapiens
Source: Alliance of Genome Resources disease annotations
Evidence codes: IAGP association of genotype and phenotype

A lethal congenital contracture syndrome that has material basis in homozygous mutation in the PIP5K1C gene on chromosome 19p13.

Associated genes (1):
- PIP5K1C (phosphatidylinositol-4-phosphate 5-kinase type 1 gamma): implicated, IAGP

Identifier: DOID:0060653
Synonyms: LCCS3; multiple contractural syndrome, Israeli Bedouin type B; multiple contracture syndrome, Israeli Bedouin type B
Parent terms: is a lethal congenital contracture syndrome; is a muscular atrophy; is a Contracture
